positive regulation of protein localization to mitochondrion
Canis lupus familiaris, Gene Ontology annotations

Any process that activates or increases the frequency, rate or extent of protein localization to mitochondrion.

Identifier: GO:1903749
Parent terms: is a regulation of protein localization to mitochondrion; is a positive regulation of protein localization
Regulates: positively regulates protein localization to mitochondrion
Aspect: biological process
Evidence codes: IBA biological aspect of ancestor; IEA electronic annotation

Genes annotated directly (4):
- FBXW7 (F-box and WD repeat domain containing 7): involved in, IEA
- GSK3A (glycogen synthase kinase 3 alpha): involved in, IEA
- PRKAA1 (protein kinase AMP-activated catalytic subunit alpha 1): involved in, IEA
- TOMM7 (translocase of outer mitochondrial membrane 7): involved in, IBA
